# HoxB5

Organism: Homo sapiens
Source: Harmonizome dataset MotifMap Predicted Transcription Factor Targets
Set type: transcription factor
Association: target gene-transcription factor associations predicted using known transcription factor binding site motifs
Measurement: association by computational motif search

homeobox B5. This gene is a member of the Antp homeobox family and encodes a nuclear protein with a homeobox DNA-binding domain. It is included in a cluster of homeobox B genes located on chromosome 17. The encoded protein functions as a sequence-specific transcription factor that is involved in lung and gut development. Increased expression of this gene is associated with a distinct biologic subset of acute myeloid leukemia (AML) and the occurrence of bronchopulmonary sequestration (BPS) and congenital cystic adenomatoid malformation (CCAM) tissue. [provided by RefSeq, Jul 2008] (NCBI Entrez Gene Database, 3215)

Genes (1):
- LDLRAP1 (low density lipoprotein receptor adaptor protein 1)
